GO term: positive regulation of lipid storage
Species: Rattus norvegicus
Database: Gene Ontology annotations
Description: Any process that increases the rate, frequency or extent of lipid storage. Lipid storage is the accumulation and maintenance in cells or tissues of lipids, compounds soluble in organic solvents but insoluble or sparingly soluble in aqueous solvents. Lipid reserves can be accumulated during early developmental stages for mobilization and utilization at later stages of development.
Identifier: GO:0010884
Parent terms: is a regulation of lipid storage; is a positive regulation of cellular process; is a positive regulation of lipid localization
Regulates: positively regulates lipid storage
Child terms with annotated genes: positive regulation of cholesterol storage (10); positive regulation of triglyceride storage (2)
Aspect: biological process
Evidence codes: IDA direct assay; IEA electronic annotation; ISO sequence orthology; ISS sequence or structural similarity

Genes annotated directly (9):
- Acacb (acetyl-CoA carboxylase beta): involved in, IEA; ISO
- C3 (complement C3): involved in, ISS; ISO
- Hilpda (hypoxia inducible lipid droplet-associated): involved in, IEA
- Mir10b (microRNA 10b): acts upstream of, ISO
- Mir34a (microRNA 34a): acts upstream of, ISO
- Nfkb1 (nuclear factor kappa B subunit 1): acts upstream of, ISO
- Plin5 (perilipin 5): involved in, IDA PMID:23353597
- Taok3 (TAO kinase 3): involved in, ISS; IEA; ISO
- Zc3h12a (zinc finger CCCH type containing 12A): involved in, IEA; ISO

Genes annotated directly: involved in, ISO (5):
Nr1h2 Apob Vstm2a Pla2g10 Ikbke

Further genes annotated to more specific terms (10):
Scarb1 ENSRNOG00000070329 Cd36 Srebf2 Lpl Msr1 Ehd1 Cd36l1 LOC134486712 Mir144
